# DERL2

Organism: Homo sapiens
Source: miEAA, NPInter precursor

microRNAs (2):
- hsa-mir-107
- hsa-mir-421
